Gene set: vascular endothelial growth factor receptor signaling pathway (GO:0048010)
Species: Danio rerio
Database: FishEnrichr library GO Biological Process 2018
Set type: genes annotated to a Gene Ontology biological process

Genes (14):
mapkapk2a, vegfba, rspo1, vegfd, vegfbb, vegfaa, nrp1a, vegfc, kdr, mapkapk2b, flt4, pgfb, vegfab, gng2
